Organism: Mus musculus
Source: Gene Ontology annotations
Aspect: biological process
Evidence codes: IEA electronic annotation; ISO sequence orthology

Genes annotated directly: involved in, IEA; ISO (4):
Exoc2, Exoc7, Cav1, Fuca2

Further genes annotated to more specific terms (1):
- Itgav (integrin alpha V)

GO term: regulation of entry of bacterium into host cell
Any process that modulates the frequency, rate or extent of entry of bacterium into host cell.
Identifier: GO:2000535
Synonyms: regulation of bacterial entry into host cell; regulation of invasion of bacteria into host cell
Parent terms: is a modulation by symbiont of entry into host
Regulates: regulates entry of bacterium into host cell
Child terms with annotated genes: negative regulation of entry of bacterium into host cell (1)
